# fatty acid α-oxidation

Organism: Homo sapiens
Source: HumanCyc, ConsensusPathDB

Genes (5):
- PHYH (phytanoyl-CoA 2-hydroxylase)
- ACSL1 (acyl-CoA synthetase long chain family member 1)
- ALDH3A2 (aldehyde dehydrogenase 3 family member A2)
- SLC27A2 (solute carrier family 27 member 2)
- HACL1 (2-hydroxyacyl-CoA lyase 1)
